microRNA set: SALL3
Species: Homo sapiens
Database: miEAA, miRTarBase mature

microRNAs (46):
hsa-let-7a-5p, hsa-let-7b-5p, hsa-let-7c-5p, hsa-let-7d-5p, hsa-let-7e-5p, hsa-let-7f-5p, hsa-let-7g-5p, hsa-let-7i-5p, hsa-miR-106a-5p, hsa-miR-106b-5p, hsa-miR-1252-3p, hsa-miR-130a-3p, hsa-miR-130b-3p, hsa-miR-17-5p, hsa-miR-196a-5p, hsa-miR-196b-5p, hsa-miR-202-3p, hsa-miR-20a-5p, hsa-miR-20b-5p, hsa-miR-2113, hsa-miR-218-5p, hsa-miR-301a-3p, hsa-miR-301b-3p, hsa-miR-3662, hsa-miR-3666,
hsa-miR-4295, hsa-miR-4458, hsa-miR-4500, hsa-miR-450b-5p, hsa-miR-454-3p, hsa-miR-4668-5p, hsa-miR-5000-5p, hsa-miR-519a-3p, hsa-miR-519b-3p, hsa-miR-519c-3p, hsa-miR-519d-3p, hsa-miR-526b-3p, hsa-miR-548az-5p, hsa-miR-548n, hsa-miR-548t-5p, hsa-miR-556-3p, hsa-miR-615-3p, hsa-miR-8068, hsa-miR-8084, hsa-miR-93-5p, hsa-miR-98-5p
